canonical Wnt signaling pathway
Rattus norvegicus, Gene Ontology annotations

A type of Wnt signaling pathway in which Wnt binding to its receptor on the surface of a target cell results in the by propagation of the molecular signals via beta-catenin, and end with a change in transcription of target genes. In this pathway, the activated receptor signals via downstream effectors that result in the inhibition of beta-catenin phosphorylation, thereby preventing degradation of beta-catenin. Stabilized beta-catenin can then accumulate and travel to the nucleus to trigger changes in transcription of target genes.

Identifier: GO:0060070
Synonyms: canonical Wnt receptor signaling pathway; canonical Wnt-activated signaling pathway; Wnt receptor signaling pathway through beta-catenin; Wnt receptor signaling pathway via beta-catenin; Wnt receptor signalling pathway through beta-catenin
Parent terms: is a Wnt signaling pathway
Child terms with annotated genes: beta-catenin destruction complex disassembly (1)
Aspect: biological process
Evidence codes: IBA biological aspect of ancestor; IDA direct assay; IEA electronic annotation; IMP mutant phenotype; ISO sequence orthology; ISS sequence or structural similarity

Genes annotated directly (27):
- Bcl9 (BCL9, transcription coactivator): acts upstream of or within, ISO | involved in, IEA; IBA
- Bcl9l (BCL9 like): acts upstream of or within, ISO | involved in, IEA
- Ctnnb1 (catenin beta 1): acts upstream of or within, ISO | involved in, ISS; IBA; ISO
- Dixdc1 (DIX domain containing 1): involved in, ISS; IBA; ISO
- Dvl2 (dishevelled segment polarity protein 2): acts upstream of or within, ISO | involved in, IBA; IEA; ISO
- Dvl3 (dishevelled segment polarity protein 3): involved in, IBA; ISO
- Fzd1 (frizzled class receptor 1): acts upstream of or within, ISO | involved in, IDA PMID:14688793; IDA PMID:18945944; IBA; ISO
- Fzd10 (frizzled class receptor 10): involved in, IBA; ISO
- Fzd2 (frizzled class receptor 2): involved in, IDA PMID:24080158; IBA; ISO
- Fzd4 (frizzled class receptor 4): acts upstream of or within, ISO | involved in, IBA; IEA; ISO
- Fzd5 (frizzled class receptor 5): involved in, ISS; IBA; ISO
- Fzd7 (frizzled class receptor 7): acts upstream of or within, ISO | involved in, IBA; IEA; ISO
- Fzd8 (frizzled class receptor 8): acts upstream of or within, ISO | involved in, IBA; IEA; ISO
- Hesx1 (HESX homeobox 1): acts upstream of or within negative effect, ISO
- Lef1 (lymphoid enhancer binding factor 1): involved in, IBA; ISO
- Lrp6 (LDL receptor related protein 6): acts upstream of or within, ISO | involved in, IMP PMID:18006602; IEA; ISO
- Wnt1 (Wnt family member 1): acts upstream of or within, ISO | involved in, IBA; ISO
- Wnt10b (Wnt family member 10B): acts upstream of or within, ISO | involved in, IBA; IEA; ISO
- Wnt11 (Wnt family member 11): acts upstream of or within, ISO | involved in, IBA
- Wnt2b (Wnt family member 2B): acts upstream of or within, ISO | involved in, IBA; IEA; ISO
- Wnt3 (Wnt family member 3): acts upstream of or within, ISO | involved in, IEA; ISO
- Wnt3a (Wnt family member 3A): acts upstream of or within, ISO | involved in, IEA; ISO
- Wnt4 (Wnt family member 4): acts upstream of or within, ISO | involved in, IBA; ISO
- Wnt5a (Wnt family member 5A): acts upstream of or within, ISO | involved in, IBA; ISO
- Wnt7a (Wnt family member 7A): acts upstream of or within, ISO | involved in, IMP PMID:18567805; IBA; IEA; ISO
- Wnt7b (Wnt family member 7B): acts upstream of or within, ISO | involved in, IEA; ISO
- Wnt9a (Wnt family member 9A): acts upstream of or within, ISO | involved in, IBA; IEA; ISO

Genes annotated directly: involved in, IBA (8):
- Fzd6 (frizzled class receptor 6)
- Fzd9 (frizzled class receptor 9)
- Jup (junction plakoglobin)
- Pygo2 (pygopus family PHD finger 2)
- Sfrp4 (secreted frizzled-related protein 4)
- Sfrp5 (secreted frizzled-related protein 5)
- Wnt16 (Wnt family member 16)
- Wnt6 (Wnt family member 6)

Genes annotated directly: involved in, ISO (11):
- Tcf7 (transcription factor 7)
- Foxd1 (forkhead box D1)
- Ednra (endothelin receptor type A)
- Cav1 (caveolin 1)
- Sfrp1 (secreted frizzled-related protein 1)
- Frat1 (FRAT regulator of WNT signaling pathway 1)
- Rab5a (RAB5A, member RAS oncogene family)
- Gata3 (GATA binding protein 3)
- Ep300 (EP300 lysine acetyltransferase)
- Csnk1e (casein kinase 1, epsilon)
- Rab5al1 (Rab5a, member RAS oncogene family-like 1)

Genes annotated directly: acts upstream of or within, ISO (11):
Tgfb1 Ndp Col6a1 Sdc1 Dkkl1 Abcg2 Mir135b Mir135a2 Ext1 Vps4b Apc

Genes annotated directly: involved in, IBA; IEA; ISO (8):
- Wnt10a (Wnt family member 10A)
- Fzd3 (frizzled class receptor 3)
- Tcf7l2 (transcription factor 7 like 2)
- Wnt8b (Wnt family member 8B)
- Sfrp2 (secreted frizzled-related protein 2)
- Dvl1 (dishevelled segment polarity protein 1)
- Pygo1 (pygopus family PHD finger 1)
- Wnt8a (Wnt family member 8A)

Genes annotated directly: involved in, IEA; ISO (12):
Ednrb Adgra2 Siah2 Disc1 Lrp5 Reck Axin2 Edn1 Siah1 Ctnnbip1 Snai1 Klf4

Genes annotated directly: acts upstream of or within, ISO | involved in, ISO (5):
Asz1, Wnt9b, Wnt2, Gsk3b, Axin1

Shown not to apply (2):
- Dact1 (dishevelled-binding antagonist of beta-catenin 1): involved in, ISO
- Ndel1 (nudE neurodevelopment protein 1-like 1): involved in, ISO

Further genes annotated to more specific terms (1):
- Smad7 (SMAD family member 7)
